microRNA hsa-miR-34 (MIR34)
Therapeutic Target Database, clinical trial target

Class: Non-coding RNA target

Drugs by highest clinical status
Phase 1: MRX34 (modulator)
